Organism: Homo sapiens
Source: Human Phenotype Ontology gene annotations

Genes with this phenotype in their diseases (9):
- ADAR (adenosine deaminase RNA specific): Familial infantile bilateral striatal necrosis (ORPHA:225154, occasional)
- CPT2 (carnitine palmitoyltransferase 2): carnitine palmitoyl transferase II deficiency, neonatal form (OMIM:608836)
- GFM1 (G elongation factor mitochondrial 1): hepatoencephalopathy due to combined oxidative phosphorylation defect type 1 (OMIM:609060, 1/2)
- LONP1 (lon peptidase 1, mitochondrial): Pyruvate dehydrogenase E1-alpha deficiency (ORPHA:79243, occasional)
- MT-ATP6 (mitochondrially encoded ATP synthase 6): Familial infantile bilateral striatal necrosis (ORPHA:225154, occasional)
- NIT1 (nitrilase 1): brain small vessel disease 4 (OMIM:621313, 3/3)
- NUP54 (nucleoporin 54): Familial infantile bilateral striatal necrosis (ORPHA:225154, occasional)
- NUP62 (nucleoporin 62): Familial infantile bilateral striatal necrosis (ORPHA:225154, occasional)
- PDHA1 (pyruvate dehydrogenase E1 subunit alpha 1): Pyruvate dehydrogenase E1-alpha deficiency (ORPHA:79243, occasional); pyruvate dehydrogenase E1-alpha deficiency (OMIM:312170)

Phenotype: Basal ganglia cysts
Identifier: HP:0006799
Synonyms: Cystic lesions in the basal ganglia
Parent terms: is a Abnormal basal ganglia morphology; is a Intracranial cystic lesion
